microRNA set: keratinocyte differentiation
Species: Mus musculus
Database: miEAA, miRPathDB GO Biological process mature

microRNAs (7):
mmu-miR-135a-5p mmu-miR-135b-5p mmu-miR-23a-3p mmu-miR-23b-3p mmu-miR-511-5p mmu-miR-532-5p mmu-miR-582-5p
